Organism: Homo sapiens
Source: miEAA, NPInter precursor

microRNAs (1):
hsa-mir-32

microRNA set: YTHDF1P1
